Gene list: GOBP_NK_T_CELL_ACTIVATION
Species: Mus musculus
Database: MSigDB 2026.2.Mm, GO biological process
Description: NK T cell activation
Exact source: GO:0051132

Members (29):
- Abcc1 (ATP-binding cassette, sub-family C member 1)
- Bag6 (BCL2-associated athanogene 6)
- Cd1d1 (CD1d1 antigen)
- Cd300a (CD300A molecule)
- Cd44 (CD44 antigen)
- Clec2d (C-type lectin domain family 2, member d)
- Clec2e (C-type lectin domain family 2, member e)
- Clec2f (C-type lectin domain family 2, member f)
- Clec2g (C-type lectin domain family 2, member g)
- Clec2h (C-type lectin domain family 2, member h)
- Clec2i (C-type lectin domain family 2, member i)
- Clec4f (C-type lectin domain family 4, member f)
- Elf4 (E74 like ETS transcription factor 4)
- Hsph1 (heat shock 105kDa/110kDa protein 1)
- Il12a (interleukin 12a)
- Il12b (interleukin 12b)
- Il12rb1 (interleukin 12 receptor, beta 1)
- Il12rb2 (interleukin 12 receptor, beta 2)
- Il15 (interleukin 15)
- Il18 (interleukin 18)
- Il23a (interleukin 23, alpha subunit p19)
- Jak2 (Janus kinase 2)
- Lck (lck proto-oncogene, Src family tyrosine kinase)
- Lgals3 (lectin, galactose binding, soluble 3)
- Myc (Myc proto-oncogene, bHLH transcription factor)
- Rasal3 (RAS protein activator like 3)
- Tlr4 (toll-like receptor 4)
- Tyk2 (tyrosine kinase 2)
- Zbtb7b (zinc finger and BTB domain containing 7B)
